# LRRK2 (leucine rich repeat kinase 2)

Organism: Homo sapiens
Source: KEA3, STRING.bind library
Content: physical partners from STRING

Interacting proteins (428):
MAPK13, CACUL1, PPP2CB, MET, RASL11A, LGR4, PPP3CC, TEK, STYK1, DDX31, ZFYVE19, SDK2, YWHAB, GNAQ, TRAF7, CAMK2G, NUCLEOLIN, CNBD2, GNAZ, NTNG1, YWHAG, RRAS2, MYO1B, FRAS1, DIRAS1,
MAP3K14, KIT, LDHB, PDE4B, MARK3, MRAS, A1BG-AS1, PDZRN4, PDGFRA, PKLR, MCM3, ROBO3, IGSF9B, HMCN2, DDX42, CCT5, PPP6C, PLXNB1, CUL4B, CDC37, RAB5A, ACTG1, FLT3, DLG5, PRPF6,
PIDD1, WDR5, SCAND3, MPP7, MYO9A, SNCAIP, EEF2, SF3B3, PDE11A, PDE6B, ILK, MPP1, FGFR3, DIAPH1, RAP1A, RAP2B, PLXNA2, USP32, PRKAR1B, AXIN1, PLXNA1, RIPK4, IQGAP3, DDX28, PFKP,
MYL1, GNA11, CARD10, DLG1, MKKS, ROBO1, RAP2C, KIF16B, RXFP1, ATM, GNAT2, APC, TRAF1, RALA, LRRK1, RERG, RAB32, TRAF3, TRAF6, PRKG2, MAP3K19, TIE1, CARD14, GNAI3, ZFYVE1,
PCNA, LGR5, RHEB, HSPB1, DDX56, PATJ, SLC25A4, ACTR1B, MAGI3, DDX55, CACNA1A, PKHD1L1, HSP90AB1, LNX1, SHANK2, ERBB4, FLOT2, LRIT1, ERBB2, ROBO4, ATP2A2, LONRF2, RASL10A, PPP2CA, MAPK11,
NWD1, CAP2, RPGR, MAP3K3, PDE10A, TUBG1, MAPK14, LRIT3, PPP2R5B, MARK1, GPR149, MAPK3, IGDCC3, RAB12, SMAP1, BAG5, GNB2, MALT1, PDE4D, EIF4A2, DDX54, MAP2K6, PHLPP2, PRKX, CCT3,
RRAS, LRP6, TRAF4, RNF151, USH2A, GNA13, TRAP1, ACLY, ROBO2, DDX24, IGF2, RAP1B, PPP2R5E, PLXND1, PDE9A, APPL2, PLXNB3, TDRD12, HRAS, DDX23, RIT2, CPLANE2, SF3B2, MARK2, PDE2A,
PDE4A, NRAS, PDE4C, GPNMB, PPP5D1P, PPP1CA, ERBB3, ANKS6, EIF4A1, APPL1, REM1, DOCK4, RNF7, MAPK7, PNPLA6, RAP2A, PRKACG, PALS2, GNB3, PRKACB, GNAI1, RCAN1, CYLD, SNCA, PPP3CA,
DDX21, EFTUD2, MIB1, RAB5B, DDX51, PHB1, TUBA1A, MAPK12, GSK3B, DLG3, FGFR2, VPS35, LY96, MPP4, AP3B1, MPP2, PKM, CARD11, CORIN, HSP90B1, DDX39A, CUL1, MYO1D, GUK1, WDR38,
DDX18, PALS1, RPS27A, PPP4C, GNAI2, YWHAH, PNPLA7, RASL12, RAB5C, GNAS, MAPK4, PLXNA3, DVL3, PDGFRB, PDPK1, PDE6A, UBE3C, LRGUK, LDHAL6A, RNASEL, PPP2R5A, DLG2, RYK, DDX49, RPS8,
NF1, RASL11B, DVL1, RERGL, NLRC4, PDZRN3, IGF1, DDX20, DNAJA1, PLXNC1, HBEGF, PRKACA, PRPF40B, DDX4, PRKAR2B, CASKIN2, MYD88, RPL23, DIRAS2, GNB5, PPEF2, SLC25A6, HACE1, ERAS, ACTA1,
NCK1, LRP5, DHX16, TTN, REM2, DNM1L, SHANK1, CSF1R, PRICKLE1, ARFGAP3, TONSL, BUB1B-PAK6, KIF2A, LDHA, FGFR1, DIRAS3, RASL10B, NCK2, DDX39B, CLIP4, MYL6, MPP3, RHEBL1, DDX59, PDE7A,
SNAPIN, KCTD19, RRAD, RET, GNAL, APOB, YWHAQ, DDX3X, CUL3, GNAT1, DDX27, SLC25A5, RAB29, MST1R, CASK, SFN, RBX1, PRKAR1A, DDX1, IPO5, PRKG1, MOGS, EIF4E, INPPL1, PDE7B,
PPP2R5C, PTK7, TRIM23, PRKAR2A, GNA15, PTK6, LGR6, FADD, HSPA8, FLT1, ABCE1, FGFR4, CUL5, RASD1, PLXNA4, CELSR1, CHMP3, FLT4, RNF41, GNB1, PKDCC, YWHAE, CTNNB1, MAPK1, PDE6C,
PPP5C, GEM, KRAS, CAP1, SH3GL2, EGFR, PPP3CB, DDX5, RACK1, TRAF2, SH3GL1, GNB4, TRAF5, YWHAZ, CUL4A, PPP2R5D, TP53, PPP1CC, DDX6, CALML5, GNG2, GNA12, GNA14, EIF4A3, PRKCZ,
FZD1, IKBKG, SH3GL3, GNAO1, HGS, DDX50, MYO1C, DDX17, RBM25, CUL2, FRMPD2, GNAT3, GAK, WNT3, PDZD2, DDX46, MAPK15, RXFP2, DDX53, DLG4, PPEF1, MAP2K7, HSP90AA1, MAPK6, BIRC6,
NME8, PDGFRL, ARFGAP1, FGFRL1, MAP2K3, GRID2IP, KDR, MIB2, RIT1, DDX43, RASD2, PLXNB2, PPP1CB, HK1, GRIN1, DDX10, SGK3, MAP3K1, NEK2, PTPRQ, MAP3K2, EIF4E1B, DDX47, WNT2, RALB,
CDK2, PDE5A, MYO9B
